Organism: Rattus norvegicus
Source: Gene Ontology annotations
Aspect: biological process
Evidence codes: ISO sequence orthology

Genes annotated directly (1):
- Casz1 (castor zinc finger 1): acts upstream of or within, ISO

GO term: retinal rod cell fate commitment
The process in which the developmental fate of a cell becomes restricted such that it will develop into a retinal rod cell. A retinal rod cell is one of the two photoreceptor subtypes in a camera-type eye.
Identifier: GO:0060223
Parent terms: is a camera-type eye photoreceptor cell fate commitment; part of retinal rod cell differentiation
